microRNA: gga-miR-125b-3p
Species: Gallus gallus
Database: miRDB v6.0
Method: targets predicted by MirTarget, scored from 50 to 100; a score above 80 is most likely real

Predicted targets, score 80 to 90 (47):
- ACTR3 (ARP3 actin related protein 3 homolog)
- LDB3 (LIM domain binding 3)
- HDAC1 (histone deacetylase 1)
- RB1CC1 (RB1 inducible coiled-coil 1)
- RAB3GAP2 (RAB3 GTPase activating non-catalytic protein subunit 2)
- NWD2 (NACHT and WD repeat domain containing 2)
- PPM1A (protein phosphatase, Mg2+/Mn2+ dependent 1A)
- CREB5 (cAMP responsive element binding protein 5)
- SLC8A1 (solute carrier family 8 member A1)
- PQLC2L (PQ loop repeat containing 2 like)
- PDE5A (phosphodiesterase 5A)
- SEC14L5 (SEC14 like lipid binding 5)
- PLK2 (polo like kinase 2)
- FSTL5 (follistatin like 5)
- KLB (klotho beta)
- IRAG2 (inositol 1,4,5-triphosphate receptor associated 2)
- MED26 (mediator complex subunit 26)
- MED13 (mediator complex subunit 13)
- TFDP1 (transcription factor Dp-1)
- SLC31A1 (solute carrier family 31 member 1)
- ITM2B (integral membrane protein 2B)
- ELMOD1 (ELMO domain containing 1)
- SCN2A (sodium voltage-gated channel alpha subunit 2)
- GDF10 (growth differentiation factor 10)
- PIK3C2A (phosphatidylinositol-4-phosphate 3-kinase catalytic subunit type 2 alpha)
- DNAJC19 (DnaJ heat shock protein family (Hsp40) member C19)
- MFSD4A (major facilitator superfamily domain containing 4A)
- PTGFR (prostaglandin F receptor)
- IPPK (inositol-pentakisphosphate 2-kinase)
- DEPDC1B (DEP domain containing 1B)
- LOC101747367 (uricase-like)
- BNIP3L (BCL2 interacting protein 3 like)
- TESMIN (testis expressed metallothionein like protein)
- H3-3B (H3.3 variant histone B)
- PTPN14 (protein tyrosine phosphatase non-receptor type 14)
- GINM1 (glycoprotein integral membrane 1)
- MKRN4P (makorin ring finger protein 4, pseudogene)
- KCNH5 (potassium voltage-gated channel subfamily H member 5)
- C8orf59 (chromosome 8 open reading frame 59)
- TBC1D13 (TBC1 domain family member 13)
- COL5A1 (collagen type V alpha 1 chain)
- KDM6A (lysine demethylase 6A)
- HMGCS1 (3-hydroxy-3-methylglutaryl-CoA synthase 1)
- INSIG1 (insulin induced gene 1)
- HSD17B3 (hydroxysteroid 17-beta dehydrogenase 3)
- RABGAP1L (RAB GTPase activating protein 1 like)
- MAP3K7 (mitogen-activated protein kinase kinase kinase 7)

Predicted targets, score 90 to 100 (22):
ARHGAP21, ARMH4, CACNA1D, CDK8, COL4A1, ELAVL2, FAM49B, NBN, NCOR1, OSBPL11, PAM, PAPOLB, PCNX1, PLOD2, PPP2R5A, RBKS, RBM33, SEC61A1, STIM2, TNKS2, WDR48, ZFAND6

Transcript models since retired from RefSeq, score 80 or more (53):
- XM_004940040
- XM_004940041
- XM_004941236
- XM_004941237
- XM_004941238
- XM_004941239
- XM_004941945
- XM_004943548
- XM_015277824
- XM_015278293
- XM_015279598
- XM_015280736
- XM_015282763
- XM_015283438
- XM_015283439
- XM_015283441
- XM_015283442
- XM_015283443
- XM_015283444
- XM_015283445
- XM_015283446
- XM_015283447
- XM_015283448
- XM_015283449
- XM_015283450
- XM_015283812
- XM_015284677
- XM_015284681
- XM_015285679
- XM_015285680
- XM_015285681
- XM_015287981
- XM_015287982
- XM_015287983
- XM_015287984
- XM_015287987
- XM_015287988
- XM_015287990
- XM_015288813
- XM_015289631
- XM_015289633
- XM_015289634
- XM_015289635
- XM_015289957
- XM_015290822
- XM_015291998
- XM_015293588
- XM_015293589
- XM_015293590
- XM_015296942
- XM_015298713
- XM_419832
- XM_420631
